Organism: Mus musculus
Source: Gene Ontology annotations
Aspect: biological process
Evidence codes: IBA biological aspect of ancestor; IEA electronic annotation; IMP mutant phenotype; ISO sequence orthology; ISS sequence or structural similarity

Genes annotated directly (7):
- Lpcat3 (lysophosphatidylcholine acyltransferase 3): involved in, IMP PMID:28846071
- Reep5 (receptor accessory protein 5): involved in, IMP PMID:32075961
- Steep1 (STING1 ER exit protein 1): involved in, ISS (part of endoplasmic reticulum to Golgi vesicle-mediated transport); IBA; IEA; ISO
- Stx18 (syntaxin 18): involved in, IEA; ISO
- Tmed2 (transmembrane p24 trafficking protein 2): acts upstream of or within, IMP (occurs in liver) PMID:28797121
- Trdn (triadin): involved in, ISO
- Vapb (vesicle-associated membrane protein, associated protein B and C): involved in, IBA

Further genes annotated to more specific terms (10):
- Arl6ip1 (ADP-ribosylation factor-like 6 interacting protein 1)
- Atl1 (atlastin GTPase 1)
- Atl2 (atlastin GTPase 2)
- Atl3 (atlastin GTPase 3)
- Bnip1 (BCL2/adenovirus E1B interacting protein 1)
- Rtn1 (reticulon 1)
- Rtn2 (reticulon 2 (Z-band associated protein))
- Rtn3 (reticulon 3)
- Rtn4 (reticulon 4)
- Vcpip1 (valosin containing protein (p97)/p47 complex interacting protein 1)

GO term: endoplasmic reticulum membrane organization
A process that is carried out at the cellular level which results in the assembly, arrangement of constituent parts, or disassembly of an endoplasmic reticulum membrane.
Identifier: GO:0090158
Synonyms: endoplasmic reticulum membrane organisation
Parent terms: is a membrane organization; part of endoplasmic reticulum organization
Child terms with annotated genes: endoplasmic reticulum membrane fusion (5); endoplasmic reticulum tubular network membrane organization (8)
